# Trichoschisis

Organism: Homo sapiens
Source: Human Phenotype Ontology gene annotations

Transverse fractures through the hair shafts (trichoschisis). Trichoschisis is characterized by a sharp transverse fracture of the hair shaft.

Genes with this phenotype in their diseases (1):
- ERCC2 (ERCC excision repair 2, TFIIH core complex helicase subunit): trichothiodystrophy 1, photosensitive (OMIM:601675, 11/11)

Identifier: HP:0034354
Parent terms: is a Abnormal hairshaft morphology
